# DACH1 (dachshund family transcription factor 1)

Organism: Homo sapiens
Source: RegNetwork

Targets (13):
- EYA1 (EYA transcriptional coactivator and phosphatase 1)
- EYA3 (EYA transcriptional coactivator and phosphatase 3)
- FOS (Fos proto-oncogene, AP-1 transcription factor subunit)
- SMAD4 (SMAD family member 4)
- SIX1 (SIX homeobox 1)
- UBE2I (ubiquitin conjugating enzyme E2 I)
- NAGK (N-acetylglucosamine kinase)
- PELP1 (proline, glutamate and leucine rich protein 1)
- SIN3A (SIN3 transcription regulator family member A)
- TNFSF11 (TNF superfamily member 11)
- SMAD3 (SMAD family member 3)
- CREBBP (CREB binding lysine acetyltransferase)
- NCOR1 (nuclear receptor corepressor 1)
